Organism: Mus musculus
Source: Gene Ontology annotations
Aspect: biological process
Evidence codes: IBA biological aspect of ancestor; IMP mutant phenotype

Genes annotated directly (1):
- Aire (autoimmune regulator): involved in, IMP PMID:19923453; IBA

Further genes annotated to more specific terms (4):
- Ccr7 (C-C motif chemokine receptor 7)
- Adam8 (a disintegrin and metallopeptidase domain 8)
- Ccr2 (C-C motif chemokine receptor 2)
- Xcl1 (chemokine (C motif) ligand 1)

GO term: regulation of thymocyte migration
Any process that modulates the frequency, rate or extent of thymocyte migration.
Identifier: GO:2000410
Synonyms: regulation of thymic lymphocyte migration
Parent terms: is a regulation of T cell migration
Regulates: regulates thymocyte migration
Child terms with annotated genes: positive regulation of thymocyte migration (4); regulation of fibronectin-dependent thymocyte migration (1)
